Phenotype: increased rate of kinetochore sliding during chromosome recapture
Species: Schizosaccharomyces pombe
Database: PomBase single-locus phenotype annotations
Description: A cellular process phenotype observed in the vegetative growth phase of the life cycle in which the rate, or speed, of kinetochore sliding, i.e. the movement of a kinetochore along spindle microtubules, during mitotic chromosome recapture is increased.
Identifier: FYPO:0006043
Synonyms: increased rate of chromosome migration during chromosome recapture; increased rate of chromosome movement during chromosome recapture; increased rate of kinetochore migration during chromosome recapture; increased rate of kinetochore sliding along kinetochore microtubule towards spindle pole body during chromosome recapture; increased rate of kinetochore sliding during chromosome recapture during mitosis; increased rate of kinetochore sliding during chromosome recapture during vegetative growth
Parent terms: is a abnormal mitotic metaphase chromosome recapture

Genes whose perturbation gives this phenotype (1):
- klp6 (kinesin-8 family plus-end directed microtubule motor Klp6): klp6delta (deletion, microscopy) PMID:27146110
